# GMEB1

Organism: Homo sapiens
Source: Harmonizome dataset Pathway Commons Protein-Protein Interactions
Set type: interacting protein
Association: protein-protein associations from low-throughput or high-throughput protein-protein interaction data
Measurement: association by data aggregation

glucocorticoid modulatory element binding protein 1. This gene encodes a member of KDWK gene family which associates with GMEB2 protein. The GMEB1-GMEB2 complex is essential for parvovirus DNA replication. Studies in rat for a similar gene suggest that this gene's role is to modulate the transactivation of the glucocorticoid receptor when it is bound to glucocorticoid response elements. Two alternative spliced transcript variants encoding different isoforms exist. [provided by RefSeq, Feb 2011] (NCBI Entrez Gene Database, 10691)

Genes (15):
ATF7IP, CASP8, CASP9, CREBBP, GMEB2, NCOA2, NRF1, SMAD1, SMAD3, SMURF2, SNIP1, SUMO2, TRIM63, UBC, UBE2I

Link: http://www.ncbi.nlm.nih.gov/gene/10691
